Organism: Mus musculus
Source: Alliance of Genome Resources curated wild-type expression
Aspect: anatomical structure

Genes expressed here (2):
- Eda (ectodysplasin-A): (TS22, RNA in situ) PMID:27590203
- Fgfr2 (fibroblast growth factor receptor 2): (TS24, RNA in situ) PMID:27590203; (TS22, RNA in situ) PMID:27590203

Structure: medial nasal gland epithelium
Identifier: EMAPA:38116
Parent terms: is a nasal gland epithelium; part of medial nasal gland
